Gene set: Midbrain
Species: Mus musculus
Database: Enrichr library Allen Brain Atlas
Set type: genes expressed above or below the brain average in a brain structure
Resource: http://www.brain-map.org/

Up-regulated or higher (404):
Acer3, Actbl2, Actn2, Adcy7, Adgrf4, Adgrg6, Adh4, Adra2b, Agr3, Aldh1a1, Aloxe3, Amhr2, Ang, Angpt4, Ankk1, Ankrd44, Anxa1, Ap1s2, Apln, Apoh, Aqp2, Arhgap5, Asgr2, Atm, Atp7b,
Atpsckmt, Avil, Awat2, Axin2, B3gnt5, Birc3, Bnc2, Btn2a2, C11ORF88, C11ORF94, C14ORF93, C16ORF78, C17ORF104, C19ORF40, C1ORF189, C20ORF96, C2cd4c, C2ORF61, C8ORF76, C9ORF9, Cabyr, Cachd1, Calcrl, Casp2, Casp8,
Catsperb, Cavin1, Cavin4, Ccdc17, Ccin, Ccl1, Ccl28, Cd3g, Cd83, Cdc25c, Cdh19, Cdhr4, Cecr2, Cftr, Chrna3, Chrna5, Chrna9, Chrnb3, Cib1, Cidea, Ciita, Cip2a, Cldn7, Clu, Cnot6,
Col1a1, Cplx3, Cpxm2, Crebzf, Cryba1, Crybb2, Crygc, Crygd, Csf2ra, CSHL1, Cubn, Cxcl2, Cxcl5, CXORF23, Cxxc4, Cyp7b1, Cysltr2, Cyth4, Ddc, Ddo, Ddx4, Depdc1b, Diaph3, Dock7, Dpy19l2,
Dsg3, Dsg4, Dydc1, Dzip3, Edn1, Edn2, Ednra, Elmod2, Elp4, Emx1, En1, Ephb1, Ephx3, Exd1, Fam151b, Fam169a, Fam180a, Fam184a, Fam3b, Fam89a, Fancb, Fancc, Fat4, Fbxl7, Fcgrt,
Fcrl1, Ffar3, Foxa1, Frem2, Fsip1, Gabrr1, Gabrr2, Gata3, Gbp2, Gch1, Gins2, Gipc2, Gjd4, Gli3, Glra3, Gnat2, Gpr141, Gpr33, Gpr55, Grip2, Grm6, Gtf3a, Gucy2c, Gys2, Haus7,
Hgd, HIST2H2BF, Hmgcll1, Hoxb8, Hyal4, Icmt, Ifna4, Igfals, Il1rl1, Il4ra, Ildr1, Invs, Irx2, Isl2, Itga8, Itgad, Kat2b, Kcnd3, Kel, Kif15, Kif6, Klhl1, Kntc1, Krt16, Krt36,
Krt6b, Krt71, Krt81, Krtap15-1, Krtcap3, Las1l, Nrl, Lcn9, Lct, Lctl, Lef1, Lims2, Lipc, LOC102723899, LOC102723903, Lrig3, Lrit1, Lrrc19, Lrrc3b, Lrrc3c, Lsm5, Ltbp1, Ly6g6d, Lypd6b, Lyzl4,
Mab21l1, Mboat1, Med1, Mef2a, Mei1, Mei4, Mill2, Minpp1, Mmp27, Mpl, Mrc1, MRGPRX4, Ms4a3, Msr1, Mthfs, Myocd, Mzt1, Naa50, Ndufa1, Nek3, Nek8, Neto2, Neurl2, Neurod4, Nfkb2,
Nid1, Ninl, Nkain3, Npm3, Npnt, Nr1h3, Nrk, Nt5c2, Ntn1, Nxt2, Omp, Oplah, Opn1sw, Oprd1, Or10s1, Or13j1, Or1b1, OR1L6, OR1S1, Or2b11, OR3A3, Or4n5, Or4q3, Or51b6, Or51d1,
Or52d1, Or6a2, Or6n1, Or6s1, Or9a2, Otx2, Ovch2, Pabpc4l, Pawr, Pax3, Pcdh18, Pcdh7, Pdcl2, Pde6c, Pdilt, Pex7, Pfas, Pfkfb1, Phldb2, Pigc, Pigl, Pign, Pigv, Pitx2, Pkhd1,
Pkib, Plac8l1, Plb1, Plcxd3, Plscr5, Poc1b, Postn, Ppie, Ppp1r27, Ppp3r2, Prkag3, Prkd1, Prpf4, Prss27, Prss41, Ptger2, Rab34, Rag2, Ramp1, Rasgrp2, Rdm1, Rfx6, Rhbg, Rhcg, Riiad1,
Ripor3, Rnase10, Rnase11, Rnase12, Rnf111, Rnf144a, Rpl27, Rptn, Rtkn2, S100a6, Samd11, Scarf2, Scgb3a2, Sema3f, Sema6a, Septin1, Septin12, Serpina11, Sh2d4a, Shbg, Slc10a2, Slc10a4, Slc11a1, Slc16a3, Slc17a8,
Slc18a2, Slc25a29, Slc25a43, Slc2a2, Slc2a9, Slc37a2, Slc47a1, Slc5a12, Slc67a1, Slc6a12, Slc6a20b, Slc6a3, Slc6a4, SLCO1B3, Slco4c1, SLFN12L, Smc4, Smpdl3b, Sox14, Sp1, Spdef, Spin4, Spink1, Spo11, Spopl,
Spsb2, Srpk3, Stx3, Sycp1, Tacr3, Tbc1d25, Tceal7, Tcf7l2, Tes, Th, Tigd2, Tktl2, Tlcd2, Tmbim4, Tmem129, Tmem132c, Tmem154, Tnfrsf11a, Tpd52l1, Tph1, Tph2, Traf4, Trim10, TRIM6-TRIM34, Ttll10,
Ttn, Txndc8, Tyrp1, Uap1l1, Ube2e1, Ube2t, Ubqln2, Ugt2a2, Umod, Vezf1, Vsig10l, Wbp2nl, Wdr73, Wfdc9, Xpnpep2, Xrcc3, Yars2, Yes1, Zfp14, Zfp467, Zfp800, Zfpm2, Zic3, ZNF558, ZNF566,
ZNF616, ZNF726, ZNF778, Zscan5b

Down-regulated or lower (430):
Proz, Ppp1ca, Mrpl27, Sfrp2, Samd4b, Hnrnpf, Apom, Isg15, Larp1, Zdhhc13, Otol1, Dnajb4, Kcnmb4, Trh, Sorbs2, Mid1, Txn1, Hoxb8, MZT2A, Son, Uso1, Ptp4a2, Tgfb3, Tomm70a, C20ORF194,
Tbpl1, Sema3a, Thap2, Pcgf1, Tax1bp1, Zmat5, Prkci, Fbxl6, Gmeb1, Rab3b, Ubxn6, C19ORF60, Adam11, Csnk2b, Fgf14, Lcp1, Txndc11, Lrrc8a, Dhx34, Npas4, Kmt5c, E2f4, Bckdk, Cpsf3, Mpnd,
Phf23, Nr2f6, Abhd12b, Slc68a1, Eif2b4, Rps6kl1, Egln2, Evi2b, Thop1, Gimap8, Pan3, Tmed4, Nmb, Heg1, Hsd17b13, Exosc2, Ankmy2, Tbck, Nab1, Lgals12, Abhd16a, Cfap68, Slc25a22, Poc5, Crtc2,
Arf3, Tpp1, F11r, Azin1, Zfyve1, Tex22, Lig1, Mical2, Slc25a14, Hrh3, C1ORF35, Homer2, Dhrs11, Terf1, Vps72, MORC2, Atf6, Nphp4, Mapre1, Hspa14, Noc2l, Ncstn, ISY1-RAB43, Lrrc57, Eif2s1,
Armc8, Abhd5, Plekha1, Acads, Sh3kbp1, Tfpt, Arx, Csnk2a1, Lmbrd1, Tsen34, Zcchc8, Dnmbp, Fgd2, Nucb2, Nab2, Rad54l, Slc35b3, Xrcc6, Rexo2, Lime1, Tbx10, Lrriq1, Vps37c, Nol3, Dzip1l,
Slc31a1, Csrnp2, Pou5f2, Bbs7, Carm1, Gtf3c5, Sh3bp5l, Plxna2, Hand1, Sf3a1, Vta1, Hgs, Ikzf3, Rpl18a, Lman2l, Nagk, Sec16a, N4bp2l1, Pip5k1b, Dhrs1, Gba2, Adm, Fem1a, Prkch, Ube2a,
Rps19, Top2b, Nme3, Trim24, Sec63, Riox2, Actn4, Guca1b, Rnf167, C19ORF43, Stc1, Retreg1, Pex5, Ppp1r2, Jund, Kifc1, Snrnp27, Tmem39b, Qrich1, Cd8b1, Txndc9, Mep1a, Yap1, C9ORF16, Mrps5,
Bcl2l2, C3ORF38, Npy2r, Mettl6, Ndst1, Nuak1, Mrps28, Msl1, Myh4, Rnaseh2c, Fam162a, Bbox1, Tmem186, Rcan1, Rundc1, E2f3, Zscan21, Usp21, Col2a1, Bid, Srbd1, Lcmt1, Gpr45, Rab22a, Plbd1,
Slco1c1, Usp16, Nfia, Myo5b, Rgs19, Atp11b, Syt4, Oma1, Avpi1, Hook3, Alkbh8, Dsc2, Ascc2, Poc1a, Bmal1, Eloc, Gmip, Map3k11, Eps8l1, Gtf2f2, Crh, Pcgf6, Cdo1, Thra, Cnot6l,
Osgin1, Kdg4, Trp53inp1, Als2, Ptdss2, Spryd4, Arl4a, Rpn2, Exosc6, Ubl5, Aspdh, Dhcr7, Hdac2, Gtf3c2, Macrod2, Ilkap, Ndufs1, Cdrt4, Tusc2, Tmem9b, Comt, Otulinl, Pnpla2, Creb1, Eif4a3,
Gabrg3, Ttl, Ybx1, Zdhhc5, KIAA0247, Glo1, Fjx1, Rbm14, Cdyl2, Trappc5, Cbr1, Paics, Thoc3, Tmeff1, Psmd8, Ddah2, Ilf2, Nfxl1, Hsd17b10, Sbno1, Nsd1, Polr1d, Mettl14, Dcdc2a, Chrm4,
Pak2, Fscn2, Rcsd1, Ehd2, Dpf2, Gcc2, Lmo7, Fbxo8, Bag2, Rgs4, Eif2b2, Saa1, Tspan33, Bahcc1, Cry2, Gls, Rbm19, Abhd2, Ercc4, Med10, Morn4, Smg5, Cdk19, Vps54, Zfp148,
Klhl26, Fam120a, Stn1, P4ha2, Foxb1, Mrps23, Rmnd1, Kin, C17ORF70, Egr4, Haus8, Setd5, Top3b, Dbx2, Olfml2b, Dhrs7, Exoc7, Ramp3, Crim1, Cdk5, Cr1l, Kti12, Sgip1, UGT1A3, Prkag2,
Mcee, Maco1, Bcat2, Mrps12, Edf1, Ca12, Tmlhe, Trmt5, Pag1, Rnf121, Cacng4, Hivep3, Adi1, Slc35a4, Zfp637, Ap3s1, Heatr1, Hpgds, Bcorl1, Chmp1a, Nfyb, Fuca2, Hip1, Fhad1, Hinfp,
Negr1, Manbal, Tmem237, Gtf3c4, Nfe2, Coq8b, Fis1, Nhp2, Rnps1, Arhgdia, Arid1a, Klhl15, Ssu72, Clip4, Gnao1, Ints7, Slc35f5, Trafd1, Epm2aip1, Mms19, Cmpk1, Galnt11, Polr3c, Kcnv2, Cryzl1,
Ppp2ca, Gtf2a1, Cant1, Tomm6, Stk10, Gtf2h2, Col19a1, Cdc34, Abcd4, Sltm, Khk, Scrg1, Prokr2, Brd3, Dnaja4, Mlec, Eefsec, Prkcsh, Ncoa2, Ciz1, Dlx1, Pik3r1, Tfcp2, Angel2, Med23,
Trappc2l, Rin2, Rpn1, Bcl7c, Atg9a, Ipo13, C19ORF47, Marco, Ormdl3, Tm6sf1, Nol11, Cnot1, Prkcg, Pcmtd1, Tmem97, Rbm15b, Nsun5, Sptlc1, Ryr1, Hmgxb3, Krt23, Tipin, C21ORF59, Nmur1, Cbx5,
Mcrs1, Agfg2, Cetn2, Slc26a8, Baz2a
